Organism: Mus musculus
Source: ChIP-Atlas target genes
Method: ChIP-seq peaks within 1 kb of the transcription start site, averaged over public experiments; at most 1,000 genes are listed

Genes ranked by mean peak score (1000):
Kmt2a, Rdm1, Tti2, Eapp, Gtf3c6, Cnpy3, Poldip3, Med16, Alyref2, Tex14, H3c15, H3c14, H2ac19, H2ac18, H4c14, Snx12, Hspe1, Hspd1, Vars1, D17H6S56E-5, Lrp6, Wdfy4, Grcc10, Sp110, Ptprcap,
Tlr9, Rpl27, H2bc4, H2ac6, Txnip, Sspn, Oasl1, Zfp523, Cd22, H4c11, Hnrnpa0, Cltc, Kat6a, H4c3, Kcnj1, Trmt2a, Ranbp1, H4c12, Zfp341, Limd2, Asmt, Apobec3, H4c6, Rab29, Cyth1,
Nek4, Pcbp2, Mef2c, Zfat, H2bc12, H2ac12, Egln2, H3c13, H2bc18, Bhlhe41, Mtf2, Sh3bp5, Mtbp, Mrpl13, Dynlt2a2, Dynlt2a3, Phip, Ms4a1, Atp5mc2, Chst3, Furin, H2bc24, H2bc23, H2ac24, H2ac23,
Napsa, Fam149b, Ecd, Mob4, H2bc22, H2ac22, Atf4, Zfp984, Mzb1, H4c9, Ubc, Birc3, Mcl1, Ppp1ccb, Ppp1cc, AW549877, Ermardl2, Cd180, Ankrd13c, Ube2f, Rgs1, Mrpl12, H2ac25, Tcte3, Atad2,
Crebzf, H3c6, Ccdc88b, Tsc1, Ermard, Ermardl1, Nme1, Zpbp, Gm5431, Cd36, Eef1a1, Calm2, Rps29, Rel, Hivep1, Dusp2, Dcp1a, Pfdn5, Rad1, Lat2, Brix1, Fbxo40, Rhbdd3, Ewsr1, Lyl1,
H4c1, H3c1, H1f2, Fhit, Sirt6, Ankrd24, Nfat5, Map4k1, Eif3k, H4c18, Sphk2, Rpl18, H3c10, H2bc13, H2ac13, H2bc8, H2ac8, Mrpl39, Htra2, Gabpb2, H2bc14, Egr2, Ubac2, H2bc21, H2ac21,
H2ac20, Zbtb40, Alkbh3, Ube2d3, Spty2d1, Tatdn3, Nsl1, Cxcr5, Acp2, Srebf2, Pde8a, Atg101, Smarcd1, Gtf3c5, Msh6, Eif3e, Nudt15, Tnfaip3, Ndufc2, Ccdc88a, Dynll1, Ddx20, Sde2, Kdm3a, Ksr2,
Dclre1b, Ap4b1, Calm3, Eps15, Arhgap24, Nfkbia, Rgl2, Xtbd1, H2ax, Zmpste24, Ccni, 2010109A12Rik, Ftl1, Zfp143, Dhx8, Gmfb, Ints12, Gstcd, Atad1, Utp3, Kmt2d, Mtg1, Nvl, H3c7, Tfpt,
Prpf31, Dennd6b, Pcbp1, Psph, Gabpb1, Cct6a, Dnajc11, Gspt1, Cenpu, Adnp, Actr2, Rbl1, H3c2, Kmt2e, Adrm1, Slc35a1, H2ac4, Cipc, Tgif1, Rbm25, Krr1, Zfp335, Rps20, Exosc4, Anp32e,
Aaas, Thrap3, Zfp384, Tnni2, Rpl37, Tcf12, H2bc6, H1f4, Gpr31b, Nfyb, U2surp, Fignl1, Trap1, Samd1, Rmnd1, Dcph1, H2ac10, Pgghg, Ddx56, Anapc11, Alyref, Drg2, Rpsa, Unkl, Ppm1m,
Polr1has, Polr1h, H2bc11, H2ac11, Rrp15, Mrpl20, Gimap5, Rrad, Dennd4b, Nudcd3, Actr3, Vav1, Scd2, Mnat1, H2bc9, Uchl5, Ro60, Cops7a, Pnrc1, Fli1, Ubb, Rexo4, Zc3h6, Tab1, Cd74,
Isca1, Kpna2, Prpf40a, H4f16, Arl6ip6, 3425401B19Rik, Tyrobp, Frg2f1, Foxj3, H2bc7, H2ac7, Txn1, H4c17, Zfp580, Tmem229b, Nfkbid, Ube2q1, Trip4, Bank1, Ubald1, Bcl2l11, Ddit3, Cdca7, Zranb2, Eef1akmt2,
Slc9a1, Plek, Sfswap, Wwp1, Nup153, Mgat1, H4c4, Rbbp5, Kmt2c, Cyrib, Ap1g1, Supt7l, Slc4a1ap, Gpr171, Mrpl21, Ighmbp2, Ncbp2, Kctd9, Kbtbd7, Cdca2, Ncbp2as2, Septin2, Hdlbp, Gnb3, Rnf220,
Tlk2, Eefsec, Arid1a, Slc39a13, Rps12, Eif3d, Dcaf10, Slco5a1, Senp1, Pfkm, Trmo, Mmaa, Hsp90ab1, Ppat, Pim3, Paics, Nedd4, Ccdc50, Stat1, Zfp740, H3c3, H2bc3, Srd5a3, Zfp268, Ptma,
Med4, Isy1, Rinl, Tut7, Kdm5a, H2-L, H2-D1, Ddost, Adam19, Srp68, Ncbp3, Ndufs7, Cpsf1, Ift38, 1700037C18Rik, Lrrc59, Kcnmb3, Bhlhe40, Phf7, Bap1, Gpatch8, Ap4e1, Mrps33, Tbc1d7, Wdr70,
Wtap, Wdr25, Wars1, H4c8, 9930111J21Rik2, Mrpl30, Mitd1, Arid1b, Srp19, Herpud1, Trp53rkb, Arl14ep, Nploc4, Ythdf2, Zbtb45, Tnfsf14, Rab33b, Mef2a, 9430015G10Rik, Ssbp1, Mapk6, Txnl4b, Polr2a, Ncf4, Dhx38,
Tox4, Rab2b, Parp2, Kansl3, Trmt10c, Rps14, Nrros, Mrpl52, Ctsc, Tyw5, Maip1, Ebi3, Aldoa, AI467606, Slc61a1, H2bc15, H2ac15, Pbld2, Ly96, Hnrnph3, Sh3glb1, Zdhhc5, Psmg1, Ift46, Uspl1,
Trmu, Ppp4r3b, Snrpe, Atp6v0a1, Rasgrp3, Zfp41, Ppfibp2, Calcoco1, Zfp36l1, Katnb1, Rps19bp1, Prdx1, Jund, Cox7a2, Hexim2, Cyba, Ssrp1, Ppm1a, Gtf2b, Nuf2, Clec4a1, Xpo1, Amz2, Palb2, Dctn5,
Prpsap1, Fchsd2, Dnttip2, Rcbtb1, Mrpl1, Rps26, Dffb, Cep104, Mtmr14, Hlcs, Prkacb, Phf11b, Fam227b, Dtwd1, Depdc5, Cdiptos, Cdipt, Ncaph2, Lmf2, Atp5mc3, Telo2, Stat3, Rnf115, Polr3c, Lmnb1,
Tma16, Polr3b, Pdss1, Slc39a4, Pigm, Irf2, Zfp148, Tinf2, Agk, Ncdn, Drg1, AU040320, Rnf6, Rasgrp2, Spib, Mrps18c, Helq, Rpl29, Ano6, Zfp106, Rpl3, Neil1, Med6, Tfeb, Pradc1,
Nop58, Cct7, Ublcp1, Scaf11, Ndufb7, Eif1ad, Banf1, Ube2v1, Sugct, Mplkip, Tmem242, Smarcd2, Mrpl3, Limk2, Kmt5b, Usp3, Taco1, Mettl25, Ddx1, Ccdc59, Ube2b, Tmem94, Odf2l, Mdc1, Ulk2,
Brd2, Kifc5b, Polr2m, Gid4, Nsfl1c, Rpl22, Champ1, Srsf1, Peak1, Hmg20a, Memo1, Gnb2, Dpy19l4, Aurkaip1, Siral2, Dguok, Mrpl48, Ddx18, Rps17, Ptp4a2, Chmp7, Bcl7c, Tatdn2, Snrnp70, Rft1,
Hnrnpr, Zfr, Slc33a1, Mrps31, Mrpl58, Kifc1, Haao, Cpped1, Cecr2, Ptcd2, Ogt, Mrps27, H4c2, Birc6, Snx17, Pip4p1, Eif4b, Eif2b4, Unc93b1, Rbm14, Pus10, Gm21992, Txnrd1, Naca, Dok3,
Snrnp200, 1810024B03Rik, Rpl5, Dynll2, Sh3gl1, Dus1l, Tbrg4, Snx1, Tdrd3, Stoml2, Scaf8, Btbd8, Polr3d, Tasl2, Esyt2, Pim1, Hemk1, Endou, Pemt, Jrk, Zfp62, Mrpl40, Hira, Atpaf1, Rmi1,
Hnrnpk, Gdi1, Rnaseh2b, Mars2, Tep1, Rfc4, Mtmr9, Denr, Ccng2, Zfp91, Ss18, Smad5, Lpxn, Hif1an, Dnaja1, Cd79a, Ccdc80, Tbl1xr1, Snrnp27, Rev1, Ndufb3, Hycc2, Chd8, Hps5, Gtf2h1,
Tbck, Etfbkmt, Ddx55, Aspscr1, Aimp1, Aftph, Wbp4, Prkab2, Elf1, Srsf2, Mfsd11, Fyco1, Ccm2, Atp2b4, Zfp869, Zfp408, Mrps23, Zfp768, Odad4, Ly6e, Timm22, Tex10, Rheb, Exoc5, Ap5m1,
Tmem267, Rpf1, Hnrnpa3, Txlnb, Trmt10a, Mttp, Prr14l, Pih1d2, Nkapd1, Lars2, Haus4, Sbno1, Nbn, Ctnnb1, H2az1, Arsg, Pofut1, Plagl2, Mycbp2, Mdp1, Ltb, Ercc1, Uqcc3, Nup54, Mettl9,
Gatad2b, Clasp1, Tsn, Rac2, Pold3, Mtres1, Tomm20, Cd24a, Ube2z, H2-DMa, Ctdsp2, Adprs, Polr3a, Pikfyve, Larp4, Kat6b, Idh1, Calm1, Bloc1s6, Smc3, Rps27l, Eif4e2, Ube4b, Kpna3, Ylpm1,
Sf3b3, Rpl32, Kif23, Cog4, Abhd10, Usp30, Tmem260, Rac1, Cd79b, Dusp22, Pou2af2, Rps7, Golga3, Adgre5, Tob2, Tchp, Selenok, Rab1a, Gtf3c3, Bag6, Ybey, Mcm3ap, Get1, Rad54l2, Opa1,
Ipo13, Det1, Cdk5rap1, Sh2b3, Rcor1, Pex3, Nedd8, Gmpr2, Adat2, Trmt112, Tomt, Prdx5, Lamtor1, Gpr19, Vwa8, Sptbn1, Rnpc3, Ppp1r8, Mta2, Mettl3, Ccdc126, Sfr1, Sf3b2, Psmd12, Mapk1ip1l,
Gss, Cd2bp2, Arid2, Akt2, Wdr4, Spout1, Retreg2, Nsa2, Gfm2, Cnppd1, Angel1, Vmp1, Sqle, Ptrh2, Phb1, Ggact, Ccdc9, Atp5mg, Trip12, Srm, Selplg, Rpl7l1, Mrps2, Lnpep, Hmgn2,
Fbxo36, Zfp395, Ube2i, Mrpl23, Hint3, St7, H3c4, Tada3, Srek1, Pdcd1, Fra10ac1, Clec2d, Ccar2, Arpc4, Ube2g2, Rap2a, Dgkg, Armc8, Ccdc15, Phf19, Ifrd2, Fbxo22, Wwox, Wdr36, Rcor2,
Nufip2, 2310057M21Rik, Zkscan8, Tfap4, Prrg2, Pik3r3, Nosip, Wfdc21, Srek1ip1, Psmg3, Cwc27, Cbln3, Tpt1, Snrpd3, Rangap1, Naaa, Mpzl3, Gucd1, Gtf2h4, Sec24c, Rps3a1, Gpatch4, Trip11, Thg1l, Psmc2,
Ppia, Khdrbs1, Ube2j2, Mrps10, Epc1, Eif4e, Ccnd1, Ccnc, Yipf2, Timm29, Snw1, Smg8, Sf3a3, Nmnat1, Lzic, Cog3, Ints10, Ino80c, Gm4925, Ccdc134, Arl1, Taf5, Aacs, Wdr11, Uba5,
Tmem222, Tjp3, Snx5, Psmf1, Mgme1, Klf11, Irf2bpl, Dhrs3, Arf6, Acad11, Urm1, Sumo3, Mtmr6, Ddx46, Wiz, Tars2, Rabggta, Kctd5, Lsg1, Dtwd2, Cops4, 9930111J21Rik1, Nfkbiz, Hemk2, Clptm1l,
Gimap9, Eef1ece2, Eef1akmt4, Ddx5, Cep95, Alg3, Tln1, Creb3, Cenps, Wdhd1, Socs4, Rprd2, Gnpat, Gga1, E2f3, Fsaf1, Xrcc5, Trim41, Tas1r1, Nol9, Ndufaf1, Ing3, Ilf3, Gosr1, Cct4,
Vamp4, Pank3, Pafah2, Klhl20, Cd53, 9130401M01Rik, Pum2, Hspa8, Eif4a1, Atf1, Armh3, Rdh14, Nfkbil1, Atp6v1g2, Urgcp, Tnrc6c, Psma6, Lrrc47, Zzz3, Septin11, Nisch, Etv6, Dnajc7, Chordc1, Agfg1,
Notch2, Them4, Rpl34-ps1, Rpl34, Nfx1, Msl1, Gtf2a2, Cdt1, Rrp8, Psap, Prpf38a, Orc1, Ilk, Ankrd17, Ywhaz, Rufy1, Cd37, Sub1, Prkcb, Cdkl3, Ube2n, Sec61a1, Rpia, Psmg4, Fbxo11,
Slc35a3, Ndufs1, Gadd45gip1, Eef1b2, Dot1l, Sec22b, Rps28, Rnf214, Ppp1r15b, Pigq, Pcsk7, Ndufa7, Ndufa10, Mdm4, Slc17a5, Rpl11, Erlin2, Srsf3, Plekhm1, Mrpl44, Hivep2, Gorasp2, Thap7, Slc35a4, Dohh,
Apbb3, Zfp560, Scyl1, Myl12a, Man1b1, Akr1b10, Sec24a, Lsm2, Bmpr1a, Timm9, Ssbp2, Nelfb, Klhdc4, H3c8, Qtman, Foxk2, 2700049A03Rik, Ttc32, Socs5, Mrps16, Fam8a1, Bacc1, Zfp518a, Ska3, Rad50

Factor: Med23 (mediator complex subunit 23)
